microRNA set: positive regulation of glycogen catabolic process (GO:0045819)
Species: Mus musculus
Database: miEAA, GO Annotations indirect mature

microRNAs (17):
- mmu-miR-292a-5p
- mmu-miR-466e-5p
- mmu-miR-511-3p
- mmu-miR-1897-5p
- mmu-miR-142a-3p
- mmu-miR-466a-5p
- mmu-miR-466l-5p
- mmu-miR-1198-5p
- mmu-miR-216a-5p
- mmu-miR-466k
- mmu-miR-466p-5p
- mmu-miR-466i-5p
- mmu-miR-212-3p
- mmu-miR-1187
- mmu-miR-290a-5p
- mmu-miR-466d-5p
- mmu-miR-216b-5p
